# PPM1B

Organism: Homo sapiens
Source: miEAA, miRTarBase mature

microRNAs (6):
hsa-miR-106b-5p hsa-miR-186-5p hsa-miR-551b-5p hsa-miR-7-1-3p hsa-miR-7-2-3p hsa-miR-8485
